Set: retinitis pigmentosa
Species: Homo sapiens
Database: Enrichr library OMIM Disease
Set type: genes associated with a disease
Resource: http://www.omim.org/downloads

Genes (51):
- ABCA4 (ATP binding cassette subfamily A member 4)
- ABHD12 (abhydrolase domain containing 12, lysophospholipase)
- AIPL1 (AIP like 1 HSP90 co-chaperone)
- CA4 (carbonic anhydrase 4)
- CERKL (CERK like autophagy regulator)
- CLCC1 (chloride channel CLIC like 1)
- CNGA1 (cyclic nucleotide gated channel subunit alpha 1)
- CNGB1 (cyclic nucleotide gated channel subunit beta 1)
- CRB1 (crumbs cell polarity complex component 1)
- CRX (cone-rod homeobox)
- DFCTRPS (Deafness, cataract, retinitis pigmentosa, and sperm abnormalities)
- EYS (EGF-like photoreceptor maintenance factor)
- FAM161A (FAM161 centrosomal protein A)
- FLVCR1 (FLVCR choline and heme transporter 1)
- FSCN2 (fascin actin-bundling protein 2, retinal)
- IDH3B (isocitrate dehydrogenase (NAD(+)) 3 non-catalytic subunit beta)
- IMPDH1 (inosine monophosphate dehydrogenase 1)
- MERTK (MER proto-oncogene, tyrosine kinase)
- MFRP (membrane frizzled-related protein)
- NR2E3 (nuclear receptor subfamily 2 group E member 3)
- NRL (neural retina leucine zipper)
- OFD1 (OFD1 centriole and centriolar satellite protein)
- PDE6A (phosphodiesterase 6A)
- PDE6B (phosphodiesterase 6B)
- PRCD (photoreceptor disc component)
- PROM1 (prominin 1)
- PRPF3 (pre-mRNA processing factor 3)
- PRPF31 (pre-mRNA processing factor 31)
- PRPF8 (pre-mRNA processing factor 8)
- PRPH2 (peripherin 2)
- RGR (retinal G protein coupled receptor)
- RHO (rhodopsin)
- ROM1 (retinal outer segment membrane protein 1)
- RP1 (RP1 axonemal microtubule associated)
- RP2 (RP2 activator of ARL3 GTPase)
- RP22 (retinitis pigmentosa 22 (autosomal recessive))
- RP24 (retinitis pigmentosa 24 (X-linked recessive))
- RP29 (retinitis pigmentosa 29 (autosomal recessive))
- RP34 (retinitis pigmentosa 34 (X-linked recessive))
- RP6 (retinitis pigmentosa 6 (X-linked recessive))
- RP9 (RP9 pre-mRNA splicing factor)
- RPE65 (retinoid isomerohydrolase RPE65)
- RPGR (retinitis pigmentosa GTPase regulator)
- RPY (Retinitis pigmentosa, Y-linked)
- SAG (S-antigen visual arrestin)
- SEMA4A (semaphorin 4A)
- SNRNP200 (small nuclear ribonucleoprotein U5 subunit 200)
- SPATA7 (spermatogenesis associated 7)
- TOPORS (TOP1 binding arginine/serine rich protein, E3 ubiquitin ligase)
- TULP1 (TUB like protein 1)
- USH2A (usherin)
